Gene set: HP_ABNORMAL_FOURTH_VENTRICLE_MORPHOLOGY
Species: Homo sapiens
Database: MSigDB 2026.2.Hs, Human Phenotype Ontology
Description: Abnormal fourth ventricle morphology. An abnormality of the fourth ventricle. [https://orcid.org/0000-0002-0736-9199]
Exact source: HP:0010950

Members (173):
AFF3, ALG3, AP1S2, ARID1A, ARID1B, ARID2, ARMC9, ASNS, ASXL1, ATP6V0A2, ATP6V1A, ATP6V1B2, ATP6V1E1, ATXN1, ATXN2, ATXN3, B3GALNT2, B4GALT1, B4GAT1, B9D1, B9D2, BCOR, BLTP1, BUB1, BUB1B,
BUB3, C2CD3, CASK, CC2D2A, CCDC22, CDC42, CDKN1C, CEP120, CEP290, CEP57, CHD7, CLXN, COG8, COL4A1, COX20, CPT2, CRPPA, CSF1R, CSPP1, DAG1, DDX3X, DENND5A, DHCR7, DOK7, DPF2,
DPH1, DPH2, DPYSL5, DYNC2H1, DYNC2I1, DYNC2I2, EBP, ESCO2, EVC, EVC2, EXOC2, EXOC3L2, FAR1, FGFR1, FKRP, FKTN, FLVCR2, FTO, GJB2, GJB6, GLDN, GLI3, GMPPB, GPC3, GPC4,
GRM1, GTF3C3, GTPBP2, HRAS, HYLS1, IFT80, IGF2, INPP4A, INTS11, KCNQ1, KCNQ1OT1, KIAA0586, KIF21A, KIF5A, KIF7, KRAS, LAMA1, LARGE1, MAB21L1, MAGEL2, MAPKAPK5, MEF2C, MID1, MKS1, MRE11,
MTM1, MUSK, MYOD1, NIPA1, NIPA2, NPHP3, NRAS, NUP88, OFD1, PGAP2, PHGDH, PIEZO2, PIGN, PLCH1, PLG, PMM2, PMPCA, POGZ, POLR1A, POLR3A, POMGNT1, POMGNT2, POMK, POMT1, POMT2,
PPP1CB, PUM1, RAC1, RAPSN, RBMX, RNF113A, RNU12, RPGRIP1, RPGRIP1L, RXYLT1, SEMA3E, SLC18A3, SLC35A2, SMARCA4, SMARCB1, SMARCC2, SMARCD1, SMARCE1, SMG9, SOX11, SOX4, TBC1D24, TBC1D32, TCTN1, TCTN2,
TCTN3, TMEM107, TMEM138, TMEM216, TMEM231, TMEM237, TMEM67, TRIP13, TUBA1A, TUBB, TUBG1, TXNDC15, USP9X, VPS35L, VPS51, WARS2, WASHC5, WDR35, WDR73, WDR81, WLS, ZIC1, ZIC4
